# Familial Wilms tumor 2

Organism: Homo sapiens
Source: Enrichr library Rare Diseases GeneRIF Gene Lists
Set type: genes associated with a disease
Resource: https://www.ncbi.nlm.nih.gov/gene/about-generif

Genes (26):
- APC (APC regulator of Wnt signaling pathway)
- CDKN2A (cyclin dependent kinase inhibitor 2A)
- WT1 (WT1 transcription factor)
- MYCN (MYCN proto-oncogene, bHLH transcription factor)
- PAX5 (paired box 5)
- ERBB2 (erb-b2 receptor tyrosine kinase 2)
- DGCR8 (DGCR8 microprocessor complex subunit)
- TRPM5 (transient receptor potential cation channel subfamily M member 5)
- SIX1 (SIX homeobox 1)
- MT-TL1 (mitochondrially encoded tRNA leucine 1 (UUA/G))
- SIX2 (SIX homeobox 2)
- CTR9 (CTR9 component of Paf1/RNA polymerase II complex)
- H19 (H19 imprinted maternally expressed transcript)
- PCDHG@ (protocadherin gamma cluster)
- FBXW7 (F-box and WD repeat domain containing 7)
- IGF2 (insulin like growth factor 2)
- PCDHB@ (protocadherin beta cluster)
- POU6F2 (POU class 6 homeobox 2)
- DICER1 (dicer 1, ribonuclease III)
- ROR1 (ROR family WNT receptor 1)
- KCNQ1 (potassium voltage-gated channel subfamily Q member 1)
- NPHS2 (NPHS2 stomatin family member, podocin)
- BRCA2 (BRCA2 DNA repair associated)
- PCDHA@ (protocadherin alpha cluster, complex locus)
- WTAP (WT1 associated protein)
- DROSHA (drosha ribonuclease III)
